BACE2 (Homo sapiens): relations recorded in curated interaction databases

BACE2 interacts with ABCD1 (BioGRID) [PMID 33961781]; ABL1 (BioGRID) [PMID 33961781]; ADGRE5 (IntAct/BioGRID) [PMID 28514442]; APP (IntAct/HPRD) [PMID 10605825, 32814053]; ARFGAP3 (IntAct) [PMID 32814053]; ARSG (IntAct/BioGRID) [PMID 28514442]; ASAH1 (IntAct) [PMID 32814053]; ATP1B3 (IntAct/BioGRID) [PMID 26186194, 28514442, 33961781]; BAGE2 (BioGRID) [PMID 33961781]; BCR (BioGRID) [PMID 33961781]; CATSPERD (IntAct) [PMID 32814053]; CD1E (IntAct/BioGRID) [PMID 28514442, 33961781]; CDC23 (BioGRID) [PMID 33961781]; CENPN (BioGRID) [PMID 33961781]; CHAMP1 (BioGRID) [PMID 33961781]; CHST6 (IntAct/BioGRID) [PMID 28514442, 33961781]; CLEC2B (BioGRID) [PMID 33961781]; CLEC2D (IntAct/BioGRID) [PMID 28514442, 33961781]; CLSTN1 (BioGRID) [PMID 33961781]; CTPS2 (BioGRID) [PMID 33961781]; DDX51 (BioGRID) [PMID 33961781]; DEPDC1 (BioGRID) [PMID 33961781]; DEPDC1B (BioGRID) [PMID 33961781]; DUSP10 (IntAct) [PMID 32814053]; FADS1 (BioGRID) [PMID 33961781].
BACE2 interacts with FAM171A1 (BioGRID) [PMID 33961781]; FAM171A2 (BioGRID) [PMID 33961781]; FAM20C (BioGRID) [PMID 32149426]; FAM241A (BioGRID) [PMID 33961781]; GGA1 (BioGRID) [PMID 12135764]; GGA2 (BioGRID) [PMID 12135764]; HLA-DRB3 (BioGRID) [PMID 33961781]; HLA-E (IntAct/BioGRID) [PMID 26186194, 28514442, 33961781]; HPN (BioGRID) [PMID 33961781]; HYCC1 (BioGRID) [PMID 33961781]; IAPP (IntAct) [PMID 26840340]; IFNE (IntAct/BioGRID) [PMID 28514442, 33961781]; INS (IntAct) [PMID 26840340]; KIDINS220 (BioGRID) [PMID 33961781]; KLF3 (IntAct) [PMID 32814053]; KLRC1 (BioGRID) [PMID 33961781]; KRT19 (IntAct) [PMID 32814053]; L3MBTL3 (BioGRID) [PMID 33961781]; LARP4B (IntAct) [PMID 32814053]; LASP1 (IntAct) [PMID 32814053]; LEMD2 (BioGRID) [PMID 33961781]; LGALS9C (IntAct) [PMID 32814053]; MATK (IntAct) [PMID 32814053]; MIA2 (BioGRID) [PMID 33961781]; MIA3 (BioGRID) [PMID 33961781].
BACE2 interacts with MPPE1 (IntAct/BioGRID) [PMID 28514442, 33961781]; MVK (BioGRID) [PMID 33961781]; NAV1 (BioGRID) [PMID 33961781]; NDFIP1 (BioGRID) [PMID 33961781]; NPC1 (BioGRID) [PMID 33144569]; OCLN (BioGRID) [PMID 33961781]; PAPOLA (BioGRID) [PMID 33961781]; PAPOLG (BioGRID) [PMID 33961781]; PCDHGA9 (BioGRID) [PMID 33961781]; PCM1 (IntAct) [PMID 35914814]; PIK3C2A (BioGRID) [PMID 33961781]; PKP4 (BioGRID) [PMID 33961781]; POGZ (BioGRID) [PMID 33961781]; PPP1R10 (BioGRID) [PMID 33961781]; PRG2 (BioGRID) [PMID 33961781]; PRRC2B (BioGRID) [PMID 33961781]; PUM2 (BioGRID) [PMID 33961781]; RFFL (IntAct) [PMID 32814053]; RHNO1 (IntAct) [PMID 32814053]; RP9 (BioGRID) [PMID 33961781]; RTN3 (IntAct) [PMID 16965550]; RUFY3 (BioGRID) [PMID 33961781]; SCAPER (IntAct) [PMID 32814053]; SLC51A (BioGRID) [PMID 26496610]; SNRNP70 (IntAct) [PMID 35914814].
BACE2 interacts with SOAT1 (BioGRID) [PMID 33961781]; ST14 (BioGRID) [PMID 33961781]; ST8SIA4 (IntAct/BioGRID) [PMID 28514442, 33961781]; STX11 (IntAct) [PMID 32814053]; TCP10L (IntAct) [PMID 32814053]; TCTN2 (IntAct/BioGRID) [PMID 28514442, 33961781]; TENM3 (BioGRID) [PMID 33961781]; TEX12 (IntAct) [PMID 32814053]; TGOLN2 (BioGRID) [PMID 35696571]; TMEM106A (BioGRID) [PMID 33961781]; TMEM30A (IntAct/BioGRID) [PMID 26186194, 28514442, 33961781]; TMPRSS11B (IntAct/BioGRID) [PMID 28514442, 33961781]; TMTC1 (IntAct) [PMID 32814053]; TPM3 (IntAct) [PMID 32814053]; TRIM25 (BioGRID) [PMID 29117863]; TTC5 (BioGRID) [PMID 33961781]; TUBA1B (BioGRID) [PMID 33961781]; TUBA1C (BioGRID) [PMID 33961781]; TUBA3C (BioGRID) [PMID 33961781]; TUBA4A (BioGRID) [PMID 33961781]; UPK2 (BioGRID) [PMID 33961781]; USP36 (BioGRID) [PMID 33961781]; WDR36 (BioGRID) [PMID 33961781]; XPR1 (BioGRID) [PMID 33961781]; ZC3H4 (BioGRID) [PMID 33961781].
BACE2 interacts with ZDHHC12 (BioGRID) [PMID 33961781]; ZDHHC20 (BioGRID) [PMID 33961781].